carbamazepine
Homo sapiens, Harmonizome dataset GeneRIF Biological Term Annotations

A dibenzoazepine that is 5H-dibenzo[b,f]azepine carrying a carbamoyl substituent at the azepine nitrogen, used as an anticonvulsant. (Chemical Entities of Biological Interest Ontology, CHEBI_3387)

Set type: biological term
Association: gene-biological term associations from literature-supported statements describing functions of genes
Measurement: association by literature curation

Genes (16):
ABCB1, ABCC2, CYP2A6, CYP2C19, CYP2C9, CYP3A4, EPHX1, ERBB2, HDAC6, HLA-A, HLA-B, HNF4A, NR1I2, PRRT2, SCN1A, SCN9A
